Disease: limb ischemia
Species: Caenorhabditis elegans
Database: Alliance of Genome Resources disease annotations
Description: An ischemia that is characterized by low blood supply to tissues in the limb due to interruption in the arterial blood supply.
Identifier: DOID:0050852
Parent terms: is a ischemia
Evidence codes: IEA electronic annotation

Associated genes (6):
- C32F10.8 (alanine transaminase): marker via orthology, IEA based on Gpt (Rno)
- cts-1 (putative citrate synthase, mitochondrial): implicated via orthology, IEA based on Cs (Rno)
- egl-15 (Myoblast growth factor receptor egl-15;receptor protein-tyrosine kinase): marker via orthology, IEA based on Fgfr1 (Rno)
- ets-5 (ETS domain-containing protein;ETS domain-containing transcription factor ets-5): implicated via orthology, IEA based on ETV2 (Hsa)
- grk-2 (G protein-coupled receptor kinase 2): implicated via orthology, IEA based on Grk2 (Rno)
- hif-1 (Hypoxia-inducible factor 1;PAS domain-containing protein): marker via orthology, IEA based on Hif1a (Rno)
